PLA2G4D (Homo sapiens): relations recorded in curated interaction databases

PLA2G4D interacts with AGPAT1 (BioGRID) [PMID 33961781]; APP (BioGRID) [PMID 21832049]; BPHL (BioGRID) [PMID 33961781]; C18orf21 (BioGRID) [PMID 33961781]; CCR1 (BioGRID) [PMID 33961781]; CERS3 (BioGRID) [PMID 33961781]; GABPA (BioGRID) [PMID 33961781]; GOT1 (BioGRID) [PMID 33961781]; GSTZ1 (BioGRID) [PMID 33961781]; GUCY1A1 (BioGRID) [PMID 33961781]; HCN1 (BioGRID) [PMID 33961781]; MBNL1 (BioGRID) [PMID 33961781]; OR2A4 (BioGRID) [PMID 33961781]; PHF11 (BioGRID) [PMID 33961781]; PINK1 (BioGRID) [PMID 33961781]; PPP2R2B (BioGRID) [PMID 33961781]; RHBDD1 (BioGRID) [PMID 33961781]; RNF115 (BioGRID) [PMID 33961781]; SARAF (BioGRID) [PMID 33961781]; SLC25A6 (BioGRID) [PMID 33961781]; SLC37A4 (BioGRID) [PMID 33961781]; SSUH2 (BioGRID) [PMID 33961781]; ST7 (BioGRID) [PMID 33961781]; STX17 (BioGRID) [PMID 33961781]; TBC1D22B (BioGRID) [PMID 33961781].